FOXM1 (forkhead box M1) (part 3 of 6)
Homo sapiens, GTRD 20.06

Method: at least one ChIP-seq meta-cluster of the factor in the promoter, -1000 to +100 bp from the transcription start site

Bound genes, continued:
DUSP6 NDUFS6 ENSG00000255679 AL049840.4 MEGF9 ENSG00000238123 AGAP3 SRP14-DT NUP62 TUBGCP5 CDC23 TTC9C MOCS1 C1QTNF6 AC092067.1 RNF114 ENSG00000228709 RNVU1-3 UBL7 ETV2 PXYLP1 PDE4DIPP6 KIFBP SLC25A19 PSMD14
DDX42 ENSG00000260493 OTUB1 NDUFAF5 ENSG00000256083 NHERF1 TSNAXIP1 TNPO1 TPH1 SRP19 TXNRD1-AS1 PRELID1 IGHMBP2 ENSG00000257800 FKBP2 NME4 PFDN2 FGF14-IT1 CEP83-DT LIG4 COX20 MAP3K3 SPAG8 HNRNPH3 ZNF561
CLIC5 RNU6-324P ZFP37 ARHGEF19 SLC35A2 USP43 AC104984.2 AC012409.4 SMC3 FOXK2 LOC100422418 RNU6-49P NDUFV2 ZNF430 MT-TD CCNJ TTC3 RBM12 PRMT7 DYNLL2-DT P4HA3 ANXA9 TMEM138 AL158832.1 FOSL1
LOC105370103 FBXO48 SC5D PTPRE LAMA5 AC024909.1 SNORD94 SF3A1 ARL1 ENSG00000225446 TRIM35 HELZ2 PER2 DOCK9 C3orf52 EMD ENSG00000243495 RRAGC-DT GAD1 TXNDC11 RNU6-230P EEF2 CCDC28A PAWR CDK6-AS1
PPFIBP1 ENSG00000212978 TOM1L1 ENSG00000271741 USF1 PPP2R5E SSH2 IQCE ALG12 ENSG00000260519 EXOSC9 FBXO42 NLN KRT7 STARD3 MYBPC1 ATG5 MOB3A PERM1 CALM2 NFIA CIAO1 C22orf23 STK32C HSPA2
THOP1 ABI1 AOC2 DRG1 ACO1 AC008894.1 ETV3 AXIN1 KRCC1 LOC124904478 SLC14A2 CCDC14 AL138762.1 GTF3C6 SDC4 RNF175 IL31RA CD24 ENSG00000269388 MRPL35 GPAT4 RNVU1-34 AC093512.1 LINC01116 PRPF31
ADCK5 TCTN3 ENSG00000257921 RBM11 LIAS AL355870.1 DNM1P46 ENSG00000272162 PROSER2 ZNF582-DT ZDHHC9 MT-TQ AL133396.2 ENSG00000267268 ENSG00000200385 AL136172.1 ERO1A SMCO4 UGDH-AS1 SPPL2A ENSG00000235685 ST7L AL162591.2 AL732323.1 ENSG00000237525
PRKN Z97192.1 ENSG00000253125 LINC00316 TRAPPC1 ARF4 PRRT3 AVEN USP13 SNORD25 AC010336.1 ENSG00000273297 DNAJC14 ATOH8 AC027307.1 CEP104 ZNF395 DAGLB PPIAP68 PCDHGC3 TCHP ENSG00000234142 AL390294.1 MTRES1 LOC107984851
PRSS54 ENSG00000271855 XNDC1N MATN1 TNFRSF10C AC134312.6 SCN1B NFATC1 LINC00052 GDAP1 HIF1A ASB8 ENSG00000230310 SLC25A14 GRB14 AL023284.4 ENSG00000271991 ATF7 LSM4 SUGCT Z99943.1 PTBP2 ENSG00000229399 ENSG00000280376 GPR146
TMEM8B MET ANKH CNRIP1 ZNF763 ENSG00000229715 KDM1B CASP4 RPPH1 PITPNM3 KPNB1 HTT-AS SIL1 CPA4 HBG1 ARGLU1 WDR4 DONSON MTF1 ENSG00000250195 CEP20 FILIP1L ALPK2 LINC02863 TENT4B
GIPC1 ELOVL5 PGC INTS5 ARL11 DIS3L2 ZZEF1 NCBP1 NGRN PGBD1 WFDC13 GTF2IRD1P1 BRF2 PSKH2 AP001437.1 CFAP97 CEP131 ENSG00000250222 AGAP1 AC002470.1 TRIP11 RHBDD2 SPRED2 SPEF1 RABEP1
CBFB MIR4672 HDGFL3 HMGA1 PTMA LRRC4C EIF2B2 ENSG00000268267 SLC28A3 AC009486.1 MIR6775 TTPAL ZNF587 CABLES1 VILL RPF1 ENSG00000227110 PCDHGA3 THAP1 FAM117A CHMP3 NAGPA FO704657.1 KIAA0232 BUB3
AC098934.4 PNKD FBXO27 TXLNA CLIC2 ENSG00000205534 NDUFA5P3 PPP1R12A FAAH ENSG00000268564 AC122688.2 GNL1 LINC02408 PRXL2C LLGL2 LRMDA COL4A2 PRDX1 WIPI1 IARS1 ENSG00000221990 MIR181D ATP6V1B2 ENSG00000264772 ALDH9A1
MAP3K1 MRPL28 LINC01376 ENSG00000235944 ENSG00000283620 ELOVL6 RPL24 TCEANC DENND2C ENSG00000280156 AL121672.1 CSPP1 BTAF1 SLC36A3 EPRS1 PACSIN1 LINC01508 TYK2 LDHA RSBN1L ARHGAP40 TMEM132D-AS1 RHBDD3 TXNDC12-AS1 LINC03146
DTD2 TBX18 ATR INSYN2B IFNAR2 RFX7 H2AX RLIM MSH2 CRAMP1 ATP13A4 ENSG00000235243 ENSG00000260170 COG1 ISG20 LINC02139 SNORA50C ENSG00000243300 RNF122 AC072062.1 ENSG00000249985 DPYS HYI LOC400622 HBP1
UBE2I FBXO8 ENSG00000229388 TASP1 TCFL5 IL12A ENSG00000258881 ENSG00000273249 MAST2 TUBG2 SLC9B2 ESRRG IPO9-AS1 CHST2 SEC24B HCCS-DT AC008764.5 ZNHIT2 ATP5MF ZBED4 PPP1R2 ENSG00000256594 CRIM1-DT POLR1G MS4A8
PLPP1 POFUT2 TRCR1 KNL1 AC012615.5 NMI CCNC KAT14 KDM2B PPP1R15B DHX9 ENSG00000234967 SLIRP DYNC1I1 ENSG00000281039 TNIK COX8A HLCS-AS1 ZSCAN25 EEF1A1P25 PDIA3 RMP64 MAD1L1 DNAJC28 RTL9
GSN-AS1 IGHV3-63 ST3GAL1 USP38 ELOF1 FBXO33 MBNL1 NHLRC2 PGRMC1 C17orf114 HPS1 LINC02028 AL691482.3 RP2 TBC1D32 LOC107986951 CHST12 ACAD9 FXN ALDH3B2 AL590787.1 OPA1 AC079447.1 FAM86JP ZNF133
LOC100287148 NRDE2 LOC100506235 MRPL14 PLA2G4B LCIIAR AC093249.2 CEP164 PPT1 RUNX2 MYEOV AC123768.2 SNHG15 AHCYL1 PCK1 RPS6KB1 B4GALT1 RCOR3 AC026462.4 KRT18P12 ENSG00000263963 ENSG00000239967 CCDC169-SOHLH2 SCARNA13 ZEB2-AS1
RPL38 ANKRD34B PGF UBTD1 PSMG1 RNU6-518P IL2RG ENSG00000254979 PPP2R5B CALCRL MIR7973-2 TEAD2 TBC1D22B PSMD7 SLC35E2B ENSG00000158169 RPA1 BRME1 TMEM266 LINC01972 MBTPS1 LOC101927468 SP140L LINC00310 MIR3667HG
TARS3 ENSG00000254973 PSTK METTL14-DT HK1 NAXD YIF1B RNU6-1046P ZNF680 CAPN1 CCT2 XXYLT1 TRAM1 CEP170B ENDOV PTPN9 AL158801.3 SOCS6 OSBPL10-AS1 CCN2 RPL19P14 ZNF607 ENSG00000141979 AC079310.1 CPEB2-DT
LOC105369885 SHB PITPNM2 PDSS2 AL137796.1 SCNN1A CRTC3 NR2F1-AS1 MRPL58 SLC11A2 ENSG00000205682 AC090607.5 ENY2 RIMKLB AL163953.1 KCNK1 CSRNP3 METTL15 RNU6-139P LOC124904242 MMP25 ITPK1 ENSG00000224786 KLHL12 ENSG00000145075
CCNH PCLAF HIST1H3B AC069213.1 MAPKAPK3 SPSB4 LINC00473 EOLA1-DT CAPN14 RABL6 HOOK3 AP001062.2 LURAP1L-AS1 AC073530.1 HDAC6 AC015967.1 RAB1B CCDC92 PARD6A ZDHHC21 HES1 ENSG00000248278 TSSK3 ZFR AL691403.2
VWA5B2 DNAJC1 MIR27A ZNF337 HIRA PIP4K2A LINC01775 TRPS1 PIK3R1 SLC44A1 RNF223 ENSG00000216378 PPIL4 DDX1 AL645939.4 OXTR SLC27A4 ENSG00000272931 LINC02777 GNB4 FOXP2 AL590302.1 HGSNAT ENSG00000263307 C19orf73
OSBPL6 ENSG00000224887 S100A11 MKLN1 MROH1 PTPN23-DT AC131971.1 FDPSP9 ENSG00000258653 NFKB2 CFL1 MIR6813 CHAMP1 LOC124903523 RPL18 AC092159.3 ENSG00000251516 SEC31B ENSG00000228639 BCAS1 SIPA1L1-AS1 LZTR1 UBOX5 KLF6 AC128709.1
GIPR CWC25 NUP155 AJ239322.2 ENSG00000272410 ENSG00000282278 LOC105372738 ARL8A DENR ENSG00000279450 YBEY PROX1-AS1 ENSG00000280186 SLC30A4 MKKS ATP2B4 DHX29 RAB32 STRIP2 MUC12 SMIM31 LOC101928796 CFL1P8 PUS1 DSN1
LRRC37A5P TMEM121 ENSG00000254027 RAB5C TFAP2E-AS1 ACER3 SPACA5 PABIR3 SIRT1 SDR42E1 SRSF4 RPL31P34 OR51Q1 CCNT2 CHCHD6 ISCA1 C6orf163 SCML1 RASSF4 CRTC2 SCN8A SNX13 ARHGAP22 TENT5C-DT KLRK1-AS1
COPS8 IRS1 NKX3-1 SLC2A4 FNDC5 TMX3 AK3 JSRP1 ENSG00000271784 LDHB ENSG00000216624 CYGB ENSG00000259228 KAT2A CORO1C P2RX6 TWSG1-DT AC006483.2 ZFPM1 UNC13A TTI2 LINC02742 RBM26-AS1 AJUBA NRN1
POLD4 SPDYA ENSG00000171570 RPL36A TTC4 DOCK7-DT SAMD4B RHEX EIF3J RNF19A SCAND3 CTSD ZYX BCAR1 ENSG00000133961 PDZPH1P SPC24 LOC729732 ZBTB37 PKD2 ENSG00000283321 ECH1 PMFBP1 NEFHP1 GIGYF2
HACL1 ITPKB-IT1 ANAPC13 CS DTWD1 GPR160 ANKHD1-DT AC111170.2 MTCL2 ARL6 ENSG00000176222 ENSG00000228175 HOMEZ SMPD4 AC091062.1 AC017104.3 CNPPD1 KLF2P2 LINC02181 PGCKA1 ADH5 ENSG00000218069 CYP2S1 ENSG00000242162 FHL1
GTF2A1-AS1 LOC101928708 MIR4665 CCDC83 PLVAP SECISBP2 C1orf162 AC103853.1 AP001160.4 LINC01592 MIR548X2 ENSG00000204055 POLD1 MAST1 AL049874.3 APC ENSG00000264070 L3HYPDH CCDC137P1 LOC124904669 C3orf86P GDPD5 NEDD4L PHF21A LINC02202
LINC01499 NOL6 SYDE1 BECN1 ENSG00000228616 FBXL7 ENSG00000203761 ARHGAP12 KIF23 DNAI1 SMURF2 RERG AC013726.1 HGS ABTB2 AL139412.1 TCTA ENSG00000278922 ADAT3 INO80D RNF214 SLC35E1 PTOV1-AS1 ENSG00000283269 AC131254.2
TRIOBP CERS5 IGSF9 CCDC40 SKI ORAI3 TOR1B FASN DNAJC11 PIGA FOXA3 VDAC1 NDUFB7 CCNE1 C4orf51 SRCAP ZNF587B ENSG00000236240 C1orf50 AC013546.1 ADISSP CBL EDC3 HIBCH MNX1
AC004870.4 ENSG00000166272 KIAA1191 ENSG00000241411 OSTF1 MAP3K5 MLLT3 CASTOR2 ENSG00000227910 ENSG00000280426 AOX1 DNM1 AC064836.3 UBAC2-AS1 PCGEM1 ENSG00000231916 ZNF706 COL7A1 HK3 PIK3C2B CCDC51 TIFA ENSG00000269921 FNDC1 ENSG00000273270
NOX4 SOX5 ENSG00000253852 NEU1 NPEPPS LOC124900530 ENSG00000228737 SGF29 LOC124902629 RAP2A DUTP3 SMPD3 AC010729.2 NEUROD4 FBRS ENSG00000258168 LINC02068 LOC105379109 ENSG00000253390 IL1RAP ENSG00000266373 MAPK6-DT USP2-AS1 HAUS5-DT HNF4A-AS1
MBIP RPS27 RNF170 ENSG00000276116 MIR6080 ENSG00000268870 ZHX3 PPP1R35 ENSG00000235408 ZNF829 THAP4 RNVU1-2 WDR18 TSSK6 DNPH1 COA5 ENSG00000258998 RNU7-92P PART1 STX3 CEP68 PPP4C ENSG00000237004 RPL32P3 ICAM4-AS1
PLEKHS1 DACH1 ARPC2 ENSG00000230400 LINC02518 HOXD1 ENSG00000225039 PFDN6 GULP1 FAR2P2 PIN1 C15orf62 CLDND1 PLIN3 PLEKHA5 ENSG00000283366 SYNPO RB1CC1 WAS MRPL21 IDE WDR38 IQSEC1 LOC105372244 ACOX3
COA7 MTX1 PCDHGA12 MT-RNR2 ENSG00000235647 ALDH4A1 HINT3 TXNRD1 SMOC1 TOP2B NAA50P2 AC091564.6 GMPPA ZSWIM8 YTHDC2 PANX1 GUSBP11 ULK2 GPR88 ZFYVE27 ERVE-5 MRTO4 CENPQ MID1 TGFB1
TDRD5 AC009522.1 DDIT4 ARFGEF1 ERMARD PTPN12 LDAH MIR6745 ARHGAP6 SLC25A17 LOC124900399 ENSG00000226193 KCTD17 AP5S1 CCDC9B LOC124902923 ENSG00000236643 ENSG00000279859 ZNF174 NPHP3 RBM27-POU4F3 CREB3 ENSG00000205579 ENSG00000200084 LOC101927661
PIGW NLRP6 AGGF1 ENSG00000270433 UCKL1 PSIP1 ABCA17P ENSG00000258983 LPIN2 ENSG00000216621 URGCP TACC3 ATP6V1G2-DDX39B RNU11 PELO PHC3 SKA1 TWF2 BLTP3B-DT SMG6 CEP89 FASTKD4 ENSG00000261420 AC095057.2 RABGEF1
FBXL19-AS1 ARMCX5 BRD1 ENSG00000264538 RIOK1 DMRTA2 KLHDC8B CACNB2 SLC50A1 WWC1 LRIF1 KCNMB2 ENSG00000249679 RAB3A CHRM3-AS2 CR559946.1 BIRC6 ZBBX RNU1-2 ADAP1 RNU6-8 SENP6 NUMA1 ENSG00000280050 SRSF9
SAR1B ENSG00000279430 HECA OBSCN-AS1 ZNF10 TOGARAM1 DHX30 TIGD1 MCRIP2 ZFYVE16 LINC02615 RNU4ATAC18P MIR4650-2 BAP1 AL731577.2 SPATA21 NADK2-AS1 ENSG00000237590 RNY1P11 ZBTB20-AS5 RPSAP71 GCC1 MIR5708 ATG4B HPDL
RNU1-108P EPN2 SNORD14B ABCB8 C20orf96 ZNF787 TFAP2C C6orf120 LINC02449 SHC3 THEM6 ENSG00000267228 RBM33 MIR6068 ZSCAN21 AAMDC MIR219A2HG AL162595.2 LINC02366 ARMCX5-GPRASP2 ZBTB12 RN7SL394P NRIP1 ENSG00000271378 ENSG00000226048
PRUNE1 PSMD2 NKAIN2 SLC5A3 ANKFY1 SDHB SUSD1 BCL2L14 TXNL1 TOR3A RNF145 TRIM45 DPH1 SELENOT ZNRD2 AC125603.1 AL359878.1 DVL1 ENSG00000225442 MEAK7 NBPF12 AL023693.1 CCND3 AL583722.1 RPUSD3
EP400 SLC19A3 AL392086.1 ENSG00000274293 RUFY1 MOB1B LINC02984 SH3TC1 RFX4 ABCC8 ATP7B RHOT2 FBXL14 ENSG00000220412 MGLL RNU6-397P ENSG00000236021 ZSCAN5A FAM131B-AS2 GABARAP PELP1-DT MEN1 FOXRED2 SUGT1-DT JADE2
ENSG00000224505 GCSAM RHOBTB2-AS1 AC110285.6 DCP1B CYFIP1 ATF6-DT SGTB DCTN1 ENSG00000276302 AC004702.1 ACOT7 CPAP AC083880.1 ENSG00000214111 NUDT15 Z99774.1 ZNF529-AS1 MED28-DT TMC8 RIPOR3-AS1 DYNLL2 LOC122526780 ENSG00000272969 CLIC1
ENSG00000219532 ATP6V1C2 MIR548AQ PAN2 IKBIP PUS3 LANCL2 ZNF593 LARP4 AC025521.1 GZF1 TRBV13 PLK3 TPM1 CRYZL2P STAMBP AC004160.1 DHRS12 FXR2 IMPACT ENSG00000264187 SP4 ENSG00000279035 ADNP2 HAGH
EHD4 AAK1 BANP AC107884.2 DIAPH1 SCFD2-AS1 ENSG00000258404 AC008655.2 SET ARID5A ZNF518A SMG1 ATP6V1A ENSG00000268173 C22orf31 TBC1D13 NISCH HAUS1 DNASE1L2 INTU ANKRD28 SENP7 SNORD19 IRF2 EPHB1
LTB4R2 LOC101928924 AC093152.1 ENSG00000259372 RNF123 KILH ENSG00000233367 CNGA1 FAS ADAMTS9 ZNF655 ATP5F1C MATCAP2 PIPOX CTR9 MT-CO1 TMEM253 MORF4L2 SPESP1 DDX11L10 PHTF1 RASAL2-AS1 MIR3142HG PNPLA2 GPRC5C
GPC5-AS1 CLUHP3 HAUS4 RPL7AP47 AC091271.1 CSGALNACT2-DT BPNT1 FAABTP KRT18 MIR2117HG GPR141 ETFA MLPH ENSG00000258017 STX16-NPEPL1 EGFL7 ENSG00000280417 AC100832.2 ULK3 C4orf33 STYXL1 TOP3B RPL7AP82 ABCA10 AMER1
RAD18 PTGES2 SKA2 GNS ENSG00000269590 NTM-AS3 CCDC194 SPAG4 SLC12A6 AC068234.3 AC090912.3 KIF2A SEL1L2 KLKP1 ADAT1 RIF1 PCBP4 CPNE2 CHN1 PLB1 ELP1 TRIM25 ZNF674-AS1 XPNPEP1 ENSG00000272104
B3GALT4 CCDC106 EVL ASPH SUN2 ENSG00000267280 BSDC1 AC011445.2 AL354950.2 CARF BHLHE41 DDX19A MAN2B1 TRBV20OR9-2 GPN3 LINC02402 ZNF398 MIR1265 ENSG00000258993 GOT1 MT-TA SKAP2 ZNF295-AS1 PABPC4 GOLM2
ATRNL1 SLC29A1 MIX23 LINC01609 CPTP ENSG00000272721 COIL ENSG00000259532 LINC01902 LINC02392 LINC03011 SLX4IP KCNJ4 NCLN TTLL4 AL049775.3 C8orf76 RSPH3 CCNB2 FER1L6-AS1 WDR46 DPP6 ENSG00000256566 NUDT18 TRIM6-TRIM34
ENSG00000267120 AP003419.3 ITGB3 AC135457.1 C12orf76 ENSG00000253720 DCK HADH ARL6IP5 CBX3 AKR1C1 METTL13 EYA2 ACSS1 SCAMP5 ENSG00000258082 ASIC4 IFIH1 C2orf69 FBXL3 GSTCD DDX43P2 ENSG00000253227 ING2 ZP1
ENSG00000237021 TBC1D22A FZD4 RNA5SP323 DACT3 AL136115.2 CENPN FHL2 ENSG00000260498 ENSG00000279522 ADGRE3 ZNF425 ALDOA ADAT2 SAP30-DT C9 MTOR ZNF414 ENSG00000244286 LOC100289518 MAP1LC3B2 RPL26P32 TMEM69 ENSG00000268107 MAVS
MFF ALG9 ZEB1 ARPIN GTF3C3 GLMN CFAP77 ENSG00000279056 INTS11 DKKL1 ENSG00000272524 RPL13P5 WDPCP RPS23P5 COPS3 ENSG00000278217 AKAP9 CHST10 BMPR2 CLDN19 ENSG00000272888 RN7SL306P ZSCAN2 CD163L1 FAAP100
EIF3I MT-TM ENSG00000245750 SHFL SMPD1 ZMIZ2 ENSG00000255432 ENSG00000232022 KCNH6 MYO9A PTBP1 DGKE KRTAP5-14P PLBD2 ENSG00000260899 COL22A1 XPO1 EDN1 PPP1CC BATF3 RN7SL30P KCTD3 VPS35L ENSG00000257433 IER5L
AL049794.2 TOM1L2 FMC1 TSPYL4 ENSG00000272407 TBPL1 LINC00479 MT1X RNU6-180P AL445645.1 FAM32A TOR1AIP2 CFAP43 RWDD3 C1GALT1P3 RHOG ENSG00000277142 AGTRAP ENSG00000258487 KDM6A ENSG00000230860 ZNF365 CCDC163 PFDN4 CLDN22
ABHD6 SPHK2 EMC6 ZC3H13 BIRC2 PECAM1 CYP27A1 PKHD1L1 EXO1 GASK1B ENSG00000279758 PAM16 AP001160.2 MFHAS1 CEP350 AL138966.2 ENSG00000219085 MIR4493 ENSG00000242634 AC012615.1 NME9 SEMA6A-AS2 AC106874.1 LNCOG ABCD4
VDAC2 VTI1A AC015845.2 ZNF670-ZNF695 NRROS EFR3A CIITA LRRC58 ELANE ATP5PB C1orf74 ENSG00000273269 SLC25A26 AL138885.2 PROS1 CDS2 CA1 NWD1 COPS2 MEMO1 TSEN34 ERLNC1 ZFP36L1 ENSG00000228340 ATL2
RPP30 AC012358.3 FAM167A PYCR2 SSH3 LOC105370906 ITGB6 LOC105371083 ENSG00000105694 OGFRL1 SEPTIN7P13 CHCHD1 PARS2 IL4R SLC12A2-DT ZSCAN16 AC079171.1 SIRAL2 PLCL1 ENSG00000266988 TEX261 NEMP2-DT ENSG00000272677 ENSG00000259827 LILRB4
TBX6 USP30 SEC24B-AS1 TMEM40 LINC03002 ANXA4 ENSG00000280247 ENSG00000231566 AC104695.4 ENSG00000259747 TLE6 AC010271.2 CREB3L2 CAPS2 Z94721.1 PPP2R1A AC021016.3 RNF135 CBR3-AS1 NEXN ESRRB SWSAP1 LINC01549 BAIAP2 RPS4XP16
VCF1 FRMD8 RRP1B HES6 HSD17B6 ABCB7 GPSM2 AHCYL2 AC233992.3 RNA5SP44 MGP ENSG00000279650 RAP1B FBN1 MIR9-3HG ENSG00000260000 SNORD113-4 MORN2 DENND6B LINC00467 LSM14A ASB1 CEBPB FZD3 ENSG00000268230
AP001432.1 LINC02236 ENSG00000279283 TMEM248 GTPBP6 TMEM65 PEX2 FLT3 CIBAR1-DT ZNF195 TASOR2 C8orf48 ZC3H14 ENSG00000279015 ENSG00000226147 STK24 DPF1 ENSG00000270332 KAT6B ZC2HC1C MORC3 EI24 GALK2 COL12A1 H2AC8
TPT1 MIR4441 MRPL20 ENSG00000279357 MTUS2 TGFBR3 RNU1-148P ENSG00000272752 CCDC80 AL031665.2 RBM25 EEF1D MTCO3P47 ENSG00000279005 RNA5SP283 IKBKB ABHD12 TRGV4 ROM1 RNF111 ENSG00000224043 CNOT3 NDUFV1 MTND3P1 CCNI
KCTD11 ENSG00000268744 AC009133.4 IL17RD ZNF93 SPATA4 AC090409.1 ENSG00000184220 TTC12 LINC03062 WFDC21P CRAT PRMT6 ENSG00000275860 ZNF280C POGLUT1 FAM76B AC007849.1 SZRD1 TBX10 RRP15 MAPKBP1 ENSG00000267532 CYSRT1 ANKRD13D
XCR1 RPUSD4 ACOXL-AS1 EIF2S1 FAR1 MYO3B-AS1 LRP10 WBP1 ENSG00000144455 SVOPL CSE1L-DT NHLRC1 HSD17B12 SOD2 RPL15 GAB3 AC011455.1 ENSG00000236269 SPSB3 IREB2 RNF26 SERPINB2 PPP1R42 KLHDC8A HSPA1L
SEMA3A CREBL2 IFT38 HNRNPH2 FAM174A CFAP74 UBQLN4 BSN-DT ENSG00000261348 ENSG00000280916 AC112236.2 ZNF830 MRPS31P5 BBS9 AZGP1P1 ERV3-1 AC135178.4 FBLN2 ENSG00000259053 ENSG00000233509 SLBP SUSD2 DHX33 ZC3HAV1 LINC03034
MTAP PPFIBP2 AL157414.1 COPS7A ENSG00000228481 ALDH1L1 HMCES KIAA0319L ENSG00000229276 MT-ND2 CMAS BLOC1S6 PSMG3-AS1 EHMT1 NACA4P CLINT1 ENSG00000230658 HAS2 SMDT1 FSD1L QDPR MRPL54 HMX3 MIR22HG ZNF408
ANTKMT C1QTNF1 PEPD BAD SDHC KAT6A AL590867.1 PGRMC2 LINC02525 ENSG00000267239 SLC48A1 ATOH1 FAM187A AC110285.5 ENSG00000232445 CEACAM1 MYL5 AP001412.1 PRDM2 MIR4661 RPE AC027018.1 UBLCP1 ENSG00000232983 LOC100506474
HMGN5 C7 ATP6V1D SH3D19 DYNLL1 RSPH1 SARS2 AL161752.1 NDUFAF4 CABIN1 AC003991.1 P2RY6 ENSG00000223797 RPLP0P3 SCN2B UPP2 RNU6-782P KCTD15 PTGES2-DT MIR7849 MOSPD3 SMARCC2 SRGAP3 HS6ST1 ANKRD36C
SLC25A36 ZNF211 GMNC CHMP4C NMBR AC021683.1 UBXN8 ZNF652 SHC1 NDUFB11 DNAJB6 COPG1 PAIP1 BTN2A2 HMGCR C4orf36 LINC01480 TRAV39 HAAO SAMHD1 MVK LINC00254 LOC101926907 SLC4A4 DOCK5
ENSG00000258469 RGS2 ZNF530 SYTL1 LOC100421465 MRPL39 PCDH10 ANKRD12 DPH3 NDUFA10 CNOT10 SGK3 TBC1D9 AC023347.1 ZNF510 ENSG00000234036 FOXL1 QTRT1 DHX15 STK3 MSMP ABHD13 DCTN5 BAZ2A LPIN3
ENSG00000281641 ARMCX3 DTX1 VPS11 STT3B BCRP8 VEZT DBIL5P YOD1 NRXN2 DIDO1 NCKAP1 SLC37A3 ENSG00000260018 GNPAT PARN ZNF74 SCO1 RN7SL362P EPHA3 ENSG00000228144 RPL6 KCNE3 LNX1 KAT8
SEC63 NEK9 HELZ DLX3 MATR3 TICAM1 ZBTB33 ENSG00000223458 ENSG00000267321 ENSG00000225964 FRRS1 ATP6V1E1 ENSG00000254860 AC013762.1 CLIP4 SLC17A9 CERS2 COX16 ZNF215 LOC102723701 FGB CDC42SE1 DRC11L ZSWIM9 BLOC1S2
DGAT2-DT AC100872.2 OAZ1 FARS2 G3BP1 NPHP3-ACAD11 TONSL ISCA2 HSD11B1L NCK1 PPP2R3C CCDC142 ENSG00000272259 STKLD1 LIPT1 SURF1 FAM161A TTC39B CXXC4 LINC01635 PPM1L F2RL3 H2AL3 GSK3A FAM3B
AC245140.2 SPTSSB TRIM52 LOC124900209 MBD4 MBL1P ISOC2 SHLD2 CLNK MYL4 DDX50 ACAN ZNF277 MAPK10 WARS1 TLL1 ENSG00000242150 ENSG00000268750 ENSG00000213184 IMPG1 ATP6V1E2 RNU6-623P ENSG00000270149 HERC5 UBXN7-AS1
TACC1 YAP1-DT SCAANT1 ENSG00000257159 ZMYM6 C11orf52 TBC1D2B TRPV3 ARF6 FOXRED1 AC009163.7 ZNF232-AS1 ENSG00000223804 SRSF5 SMAD2 ZFYVE28 ENSG00000283143 UNC13D LINC02352 USP45 BCKDHB MTHFD1 ENSG00000235911 PLAC9 POLDIP3
LINC03015 WHR1 GJC1 DNAAF4 PALM2AKAP2 DBT ASAH2B CYP26A1 ZNF691 CCM2 NACA TFB2M ENSG00000261431 ENSG00000146521 DHRS13 ATP1A1 AC139768.1 POLR2K POLE CNTLN FLJ38576 RPL13AP20 SF1 ZMYM5 EBF1
ENSG00000213204 ENSG00000232608 FAM225A ENSG00000213711 EEF1DP5 DYNC1LI2 H2AZ2 FGFR1OP2 ENSG00000182621 MDH2 SLC25A53 SCYL2 AC012508.2 ZNF850-DT DYRK1B LINC02098 FKBP7 LINC02843 H2AC14 TM4SF19 RABL2A SRBD1 FBXL12 AL133387.1 PTTG1
SYP AC087392.5 MINDY4 NPAS1 TUBD1 AC087500.2 MBD2 IDS COMMD4 BFSP1 ZGPAT LMNB1-DT FKBP4 YRDC SIAH2 SLAMF7 ENSG00000269403 C16orf46 ZFHX2 GPHRB GPN1 SPATA1 FKBP5 PLEC VCP
ZNF561-AS1 ZNF564 TAMM41 ZNF18 TEX10 ENSG00000241907 HAUS2 LINC01623 ENSG00000250546 XPO5 CD99 CPT1A CCNE2 AC116351.2 UBP1 CD46 LOC124903037 KDM5B ENSG00000271680 LYPLAL1 ULBP2 CFTR RNU6-559P SPRY4 AC119427.1
CEP78 ENSG00000253819 CBX2 RAB35 MINCR PCYOX1L AP001178.1 LEPROT FUNDC1 TNFRSF8 SCGB1D2 ANKRD33BP1 UBE2L3 PABPC1 TAF13 PLA2G2A HINT2 TCN1 CRACDL XRCC5 SPATA2L ENSG00000241721 DAZL ATOX1 PKD1P6
TBX3 AC091133.3 SLC4A5 SERPINA1 PTPN21 BST2 ENSG00000247699 SSC5D HSPA4 ENSG00000261416 H3P42 COX10-DT RHEB SERF2 DCUN1D3 MYDGF AC091962.1 AGRN LINC00881 NQO2 SLC38A1 TNFAIP6 CREG2 PLK2 USP1
ZNF311 PRSS48 RPS17P6 RGS22 DUSP15 ZSCAN5A-AS1 RPL27P5 TPP1 DENND4B AQP5-AS1 GPR107 ENSG00000256044 ENSG00000273537 DEPDC1B AC005332.1 SEPTIN7P12 TBC1D20 SH3BGR AGPAT2 FAM174A-DT LOH12CR2 LOC105374971 PLEKHA3 AC012409.1 RBBP8
RPS19 TYSND1 ENSG00000259763 NUDC PLAAT5 AMD1 ARL6IP4 PLCL2 ENSG00000254562 ZNF513 LINC00853 RIOK3 KLHL2 AC100801.1 RN7SL444P AC012557.1 TRMT6 FCGRT GADD45GIP1 WIPI2 LINC01990 AF127936.1 ITFG1 ENSG00000269514 UTP20
TPH2 CCDC50 NUDT19 CA11 IVD GALNT17 AP4S1 ANKRD31 USP22 TFR2 SMIM19 AL589990.1 RNF5 SLC46A1 BOD1 H3P9 TMEM167B PLEKHO2 ADSS1 SPPL2B NDST1 CENATAC ATF7-NPFF ITGA6 TMEM147-AS1
AL138963.4 LENG8-AS1 CCR7 SRM SEPHS1 SYNE3-AS1 RNU6-879P MEF2C-AS1 PPP1R18 PDGFRA ARPIN-AP3S2 SSX2IP GCK AC120498.9 FANCL AC134043.2 MIR6821 ENSG00000254929 LOC101927377 PURB ZSCAN12 EFCAB14 SIX4 MARK2 ATAD3A
KRT12 ENSG00000260219 AC026474.1 TMEM164 AL160411.1 ZC3H7A ARRDC3 MIR181A2HG FRY RNY3P11 CPS1 CYC1 SLC26A11 RNU6-1316P SFT2D2 NOB1 CCNJL VN2R10P STAU2 ADGRE5 AVPI1 LRRD1 MICAL3 TRIM24 PKN3
SLC35A5 ELAVL1 ERGIC3 ENSG00000246250 ENSG00000254610 GRIA2 SCAMP1 HMOX1 AD000671.3 BRD10 RHPN1-AS1 POLH SEMA6B GUSBP5 RNU2-63P ENSG00000224358 SYT6 TXLNB MTFP1 MTMR3 GCLM HDLBP MIR5700 AC005759.1 SHTN1
GRHL1 SYNGR4 EYA4 PTPRS ENSG00000253330 SERINC1 AC009088.3 PICART1 DCAF5 PLCB3 PRKD3 SYTL3 TNFRSF10A-DT NOL8 ADGRG7 NPHP4 HCN1 BRWD1 LUCAT1 AC036214.2 BLNK CDK5R1 RCC1 STAG1-DT EMC7
LIPA CLDN14-AS1 AP001208.1 ACAD10 SEPTIN11 LYPLA2 RAB39B AP1M1 TMEM123 RPL26L1 MED20 AC012213.4 ZMYM3 SCAT2 AC124067.4 CRPPA MTCL1 TENT5C CYTH2 AHNAK2 CALB1 AL008635.1 ZNF56P PCSK4 PRXL2B
OS9 FLVCR1 MDFIC AP2M1 OPRL1 SNORD101 LOC105376292 ELOVL2 FAM162B FLVCR2 ZWILCH ADRA1A SCARNA2 FSTL3 TPRN GPR63 CLASP1 FOXP4-AS1 ENSG00000249898 CD226 CCDC126 ARID3A TMEM11 ZNF821 ENSG00000267282
DNMT3A TBC1D25 DNAJA4 ENSG00000260341 CCL2 P3H3 PALD1 PHF20L1 ENSG00000277583 NLGN1 ENSG00000271849 PTPN2 ZFAND6 SAMD8 TTLL5 SSBP4 SDHAF1 PDGFB TFEB AC145285.6 FOSL2-AS1 GLDC ENSG00000273345 ENSG00000260706 ALG6
LINC02130 FREY1 MIR3199-2 FRG1CP LINC02243 POMT1 SLC20A2 OXSM CENPI AC068672.1 RBMS1 PDCL3 FMC1-LUC7L2 RNU4-2 ARMC7 STON1 ARMCX2 LAMTOR3 RN7SKP9 AC100835.1 ENSG00000243193 EXTL3-AS1 PTER MIR3935 GNAS
CCDC86 PNPLA3 TNKS SRP72 MIRLET7IHG NEK10 AL589843.1 ENSG00000235945 ABRAXAS1 ENSG00000224447 AL136368.1 VAMP2 ENSG00000257489 ADAMTS3 DGAT2 ENSG00000275944 ENSG00000206144 ST8SIA1 SPOUT1 CFAP107 TMEM161B-DT ZNF768 ASCC1 IRAG2 MRPL47
LOC100652758 ENSG00000215146 RANBP6 RPS6KA4 ZPR1 H2AC10P RHOBTB3 RNU7-194P RARS2 LRRC27 PIK3CB STK11 ENSG00000225885 UBALD2 VRTN DCUN1D4 EMC1 FAH ENSG00000262660 ANKRD19P RPA3 NSMCE4A ENSG00000105793 COMMD3 KCNAB1
ENSG00000233246 PTPN14 POLL AP001922.6 KLHDC2 ENSG00000253549 ANKRD9 EEF1AKMT2 PCDHGB6 PPP6R2 BCAS4 CFAP69P1 GLT8D1 LTBR SNHG26 PAWRP1 MIR130AHG RASSF3-AS1 DRC4 SLC43A3 MIR760 IGSF10 ZFTRAF1 RFC1 TRPC4AP
AIG1 RPS29P19 KIRREL3 FBXL22 HEXIM2 TIGD6 AC103564.1 PHF8 LINC00240 HFM1 RPL35AP STK10 CNNM2 ENSG00000269469 PAFAH1B3 ETV6 AC099066.1 PPM1M PHF19 OTUB2 ADAM28 TAF5 ZNF628 NUMBL ENSG00000227634
TALDO1 ENSG00000258325 ALOX12 TOP1MT TP53BP2 TMEM106C OCIAD1 ENSG00000234819 KLF16 LOC101927993 PDE5A KLF10 LMBRD1 ENSG00000275645 PFKM TUT7 SAT1 SLC46A3 KPNA5 GHDC AC079313.2 ANAPC15 CCT3 CCL3-AS1 RNASEK
INO80E RPL21P93 PCBP2-OT1 ENSG00000257599 ENSG00000176933 ENSG00000237438 ENSG00000250910 B4GALT7 AC140725.1 CCDC107 ICAM3 CRYGC EXOC3L1 SPAG9 POLR2B RHOA EEF1AKMT3 ENSG00000266959 TMF1 AIFM1 DNER GTPBP8 FTCD AKR1B10 RIPOR2
ASIC1 TRAPPC2L SPATA12 TLR1 GNAQ RBM3 CLDN6 SETD1A ENSG00000205622 ATP8A1 HNRNPA3P8 STAT5B LGMN ENSG00000267047 RNA5SP96 PTAR1 H3C11 MIR6853 TMEM169 VPS26C ANKMY1 RRP1 GCC2-AS1 ENSG00000259288 TKFC
ENTPD4 PCMT1 WWP1-AS1 LOC124902453 ELP2 MAD2L1 NDUFA5 SLC67A1 CHST11 LOC124902108 ENSG00000234233 SIKE1 DPH6-DT AGBL1 TCF7L1 ENSG00000272662 ZNF253 AC063962.1 TRIDDENT AC078850.2 TST ENSG00000278993 ENSG00000213406 ENSG00000271443 AL136115.1
PREX1 ARMC12 GATD1-DT RNU1-141P OR2A14 RER1 RNA5SP492 NDUFAF2 RAP2B PXMP2 RPL21 TTC6 NUDT3 LINC02199 GALM ENSG00000281938 TLN2 ZSCAN26 SNX19 RAB28 FBXL5 PNISR SLC38A8 NIBAN3 BMP1
RAB29 CSF2RBP1 KLRG2 LYPD1 ZNF770 ZNF267 PGP AL365295.1 CTNND1 DBR1 MAP1A POMT2 DYRK3 LOC100533667 RAD51 RNU6-228P PPIE CD320 IDH3A LTA4H TMEM179 LOC124900425 PRR3 TRIB1 ECPAS
RNY4P25 AC090826.2 STOX2 DAP3 AHSP DRAM1 GNAT1 CDKN1A ZNF420 NBN ARAP2 ENSG00000259637 ESYT1 ENSG00000267147 ENSG00000260093 MPLKIP DLL3 EN2 ZFX-AS1 ZNF718 STAU1 ENSG00000165121 MARCKS PSMG4 ARPC4-TTLL3
ZNF761 CYB5R5 GPANK1 LNC-LBCS SNORA72 LRRC56 LINC02642 TAF1B MBD6 MAP2K7 LINC01010 PRICKLE3 HCCS RN7SKP241 SELENOP CEP135 LTV1 TMEM18 ZNF692-DT LPAR6 COL8A1 NLRP12 MEOX1 SFXN1 ENSG00000204685
KIT STUB1-DT FRG1 CLCN7 MIAT ABCA11P CREB1 ENSG00000270069 RNU6-884P RLF UFM1 RBM12B AC099811.5 ENSG00000236056 ZNF664 MRPS11 RAB23 EIF2AK3 AC105020.6 ENSG00000251131 AC117386.2 USP12 TRAPPC3 SP140 ENSG00000279466
ESS2 AC009118.2 LASP1 CZIB-DT MUCL1 UBE2Z AC068724.1 FPGS BORCS8 LRRC8B ZNF749 LINC00973 EBNA1BP2 RRS1-DT ZNF670 SCGB2A1 SNORA80A PBX3 RNY3 PGBD4 UNKL-AS1 DDB1 AC005537.1 S100A3 SLC43A1
ATP8B4 MAP9 STAG3 CENPE LPP-AS2 RDM1P5 ID1 FANCD2 PMS2CL GAPDHP22 ENSG00000228801 NOLC1 NAA60 RABEP2 ALDH18A1 DEPP1 MED28 LYRM1 RNU6-1158P DVL3 H3-3A SHROOM4 PDE4D EFCAB13 H3C13
NUAK2 ZNF416 AQP3 COX7B SIRT5 KPNA2 CYB5R3 ENSG00000228238 BMAL1 ZNF792 SH3GLB1 ENSG00000271500 NFKBIZ CNTNAP2 ARL14 DZANK1 PPP6R1 TSC22D3 RUSF1-DT ALKBH4 ALK C2CD4A ELK2AP NAA25 TRAV10
RN7SL45P FAM131C TTC7A HCCAT5 ZNF251 DBI RN7SL49P TMEM86A LOC101927609 LOC105373418 PSPC1 ASAP2 MPST AL136090.1 ENSG00000264920 SPCS3 TRAV16 KAZN TUBB4B IQCK HLA-E ENSG00000232725 TANK STMN3 SCARNA16
AC090109.1 MRPS24 TPMT DANCR SLC39A10 LINC00216 ENSG00000248652 ENSG00000239280 PIGN LINC01781 AC010319.3 RUNDC3B ENSG00000280400 ENSG00000231544 MEI1 MCM8-AS1 MKRN2OS USP40 LOC124902752 PRKD3-DT ENSG00000115239 TEX53 LRGUK PRSS46P TSPO
ENSG00000254553 IL10RB RBL1 MERTK SRSF10 FNIP1 SLC16A10 SH3BP5 IFRD2 LINC02259 ZNF75A ABHD4 CD70 NUP107 ENSG00000219163 MNAT1 AQP7 LINC01022 THAP12 FBXO34 PSMD10 SREBF2 NUDT16 SNHG7 LOC100130801
PCIF1 CKAP2L IL1RN AC012150.2 ENSG00000255292 AP000757.2 LRRC71 DNAJB2 TRD-AS1 MED15 SLCO4C1 CRLF2 NUTM2B-AS1 DYRK4 LINC01558 ENSG00000183586 SPC25 MYL12A MIB1 AL161772.1 SNRPC URM1 SPZ1 GATA6-AS1 KIAA2013
DYNLRB2 ZNF436-AS1 MMAB TMEM25 MIR1243 AP002770.1 CIP2A AC012442.2 KLHL7 ENSG00000248503 ENSG00000233117 STC2 AP002815.1 AC005921.2 AL450267.1 LINC02868 EPB41L5 NT5DC1 AL160313.1 TLNRD1 ZNF703 MRPS35 LRP1B RNU4-16P BAZ1A-AS1
BCL2L2 COA8 PRRG1 HMMR TMEM126A ENSG00000188185 STIM2-AS1 CYP3A43 BEST3 AP001330.4 ZMAT5 PRP4K CCDC124 SLC25A3 TMEM125 ENPP2 SIRAL1 MSL2 DHX35 DDX27 IST1 SND1 RPS3AP9 PAXIP1 STAP2
PPARGC1B MALL AC079305.1 GABBR1 UAP1 EXOSC5 KCNH5 EIF5A MRPS7 C1orf159 ZFP36L2 RBKS SEC61B UBE2E3 MYO3B IL20RA RPL19 CDH2 UBE2F CENPW AL160004.1 MIR3173 AC004053.1 MED10 GORASP2
RELL2 ENSG00000255236 CNKSR3 CTTN SNAPC3 ADAM2 FUS CHKB-DT RPL23AP7 AC106028.2 HERC3 ENSG00000254313 TSLIG1 VANGL1 EFNB2 NEIL2 AP001178.3 ENSG00000269054 ANKRD50 RNA5SP160 PHF3 ENSG00000267265 ENSG00000272086 ZNF34 RN7SL329P
ENSG00000256500 COX14 SNORD3J ENSG00000277427 SNPH MYT1L PRICKLE1 AC104506.1 RSRC2 ERP27 RPS20P29 COBLL1 LUADT1 ILKAP RACK1 RAB26 MACF1 STIM2 SLC34A1 PALLD DCTN2 LINC02522 LINC01366 LINC01482 SF3B2
SPECC1 ENSG00000267416 AC023790.2 ELOB ENSG00000261067 ENSG00000228211 ENSG00000228201 LINC01639 MRPS15 GLUD1 GNG12-AS1 ASTL LINC01767 SLC37A2 LOXL1 NBPF3 FDFT1 AC008764.6 GTPBP1 POPDC1 TES AFG2B DUSP19 PKN1 RORA-AS1
WDR62 SEMA4B ENSG00000259265 SNHG32 ATAT1 ENSG00000260443 CD59 CIMIP2C ACTL6A MAZ PTGES3 CMAHP MIR5588 PXT1 SLC7A11 GARRE1 CNN2 RIMS2 SHF PDZD7 SPTLC2 CCR3 MIR372 AL121761.1 DNAL1
SLC25A21 KCNF1 PTK7 PRKAB1 SMIM10L1 MAMDC2-AS1 SLC30A5 RAB27A IL4I1 H4C12 TFPT SNRK HPN FBXO36 SIRT3 TMEM219 ENSG00000245694 CSNK1G3 LINC02709 MTHFD2 UBE2R2 MORF4L1 CHIC1 MCAM ENSG00000254119
CABP1 XKR4-AS1 ENSG00000278896 SALL4 ACBD7 SLC15A4 ALOX5AP KCNJ13 OXLD1 AC026401.2 RASSF1 DDX6 NENF OR13C2 NAALADL2-AS3 LINC01144 CHAC1 RNU1-155P ENSG00000267322 MX1 POLN MPND SEMA5B KIAA0930 ZNF17
TINF2 AP001025.1 KREMEN2 SRP68 ENSG00000283580 H2BC18 NENFP3 ENSG00000231304 SPDYE3 RBM41 ENSG00000261147 SH2D4A FTSJ1 ENSG00000256591 AC013731.1 SNHG19 HNRNPDL RPLP2P4 HSP90AA1 POLR3H BICD1 MIR4328 MIR7153 ZSCAN30 GHRHR
SLC35F2 PGM3 ENSG00000245281 DCTN3 RFC5 AC239800.2 C8orf88 SLC26A6 ENSG00000259826 DTNB TRPM4 AC022893.3 HOXA1 ENSG00000232212 PYROXD1 ENSG00000260572 AL445490.1 TMEM231 NFKBIE MMP10 NOS3 HECTD4 NEAT1 TTC39C-AS1 LINC00958
